protein localization to plasma membrane
Bos taurus, Gene Ontology annotations

A process in which a protein is transported to, or maintained in, a specific location in the plasma membrane.

Identifier: GO:0072659
Parent terms: is a protein localization to membrane; is a protein localization to cell periphery
Child terms with annotated genes: Golgi to plasma membrane protein transport (21); maintenance of protein location in plasma membrane (2); endosome to plasma membrane protein transport (9); protein transport from ciliary membrane to plasma membrane (2)
Aspect: biological process
Evidence codes: IBA biological aspect of ancestor; IEA electronic annotation; ISS sequence or structural similarity

Genes annotated directly (8):
- NHERF1 (NHERF family PDZ scaffold protein 1): involved in, IBA; IEA
- KCNIP3 (potassium voltage-gated channel interacting protein 3): involved in, IEA; ISS
- TSPAN33 (tetraspanin 33): involved in, IBA; IEA
- FLOT1 (flotillin 1): involved in, IBA; IEA
- ZFYVE27 (zinc finger FYVE-type containing 27): involved in, IEA; ISS; IBA
- PIGW (phosphatidylinositol glycan anchor biosynthesis class W): involved in, IEA; ISS
- RAP1A (RAP1A, member of RAS oncogene family): involved in, ISS; IEA
- RAB13 (RAB13, member RAS oncogene family): involved in, IEA; ISS

Genes annotated directly: involved in, IEA (49):
- ABCA12 (ATP binding cassette subfamily A member 12)
- ACTN2 (actinin alpha 2)
- ANK1 (ankyrin 1)
- ANK2 (ankyrin 2)
- ANK3 (ankyrin 3)
- ARF6 (ADP ribosylation factor 6)
- ATP1B3 (ATPase Na+/K+ transporting subunit beta 3)
- BLOC1S6 (biogenesis of lysosomal organelles complex 1 subunit 6)
- CDH1 (cadherin 1)
- CRB3 (crumbs cell polarity complex component 3)
- DUOXA1 (dual oxidase maturation factor 1)
- EXOC5 (exocyst complex component 5)
- F11R (F11 receptor)
- FCHO2 (FCH and mu domain containing endocytic adaptor 2)
- GAK (cyclin G associated kinase)
- HSP90B1 (heat shock protein 90 beta family member 1)
- HYCC1 (hyccin PI4KA lipid kinase complex subunit 1)
- INPP5K (inositol polyphosphate-5-phosphatase K)
- JUP (junction plakoglobin)
- KAT2A (lysine acetyltransferase 2A)
- LRP6 (LDL receptor related protein 6)
- MESD (mesoderm development LRP chaperone)
- MRAP2 (melanocortin 2 receptor accessory protein 2)
- MYO1F (myosin IF)
- NKD2 (NKD inhibitor of WNT signaling pathway 2)
- PACS1 (phosphofurin acidic cluster sorting protein 1)
- PACS2 (phosphofurin acidic cluster sorting protein 2)
- PALM (paralemmin)
- PIP5K1A (phosphatidylinositol-4-phosphate 5-kinase type 1 alpha)
- PTCH1 (patched 1)
- RAB34 (RAB34, member RAS oncogene family)
- RAMP2 (receptor activity modifying protein 2)
- RAMP3 (receptor activity modifying protein 3)
- ROCK2 (Rho associated coiled-coil containing protein kinase 2)
- S100A10 (S100 calcium binding protein A10)
- SCN3B (sodium voltage-gated channel beta subunit 3)
- SPTBN1 (spectrin beta, non-erythrocytic 1)
- TESC (tescalcin)
- TMED2 (transmembrane p24 trafficking protein 2)
- TMEM88 (transmembrane protein 88)
- TNFRSF1A (TNF receptor superfamily member 1A)
- TSPAN14 (tetraspanin 14)
- TTC7A (tetratricopeptide repeat domain 7A)
- WNK3 (WNK lysine deficient protein kinase 3)
- ZDHHC2 (zinc finger DHHC-type palmitoyltransferase 2)
- ZDHHC22 (zinc finger DHHC-type palmitoyltransferase 22)
- ZDHHC4 (zinc finger DHHC-type palmitoyltransferase 4)
- ZDHHC5 (zinc finger DHHC-type palmitoyltransferase 5)
- ZDHHC7 (zinc finger DHHC-type palmitoyltransferase 7)

Genes annotated directly: involved in, ISS (9):
RAB8A, EMP2, GPR158, BSG, DPP6, ITGB1BP1, KCNB2, CD81, RAB11A

Genes annotated directly: involved in, IBA (15):
G3X756 PRPH2 F1MVC6 FYB2 TMEM150A PRKCI PRAM1 HYCC2 FLOT2 EHD4 EHD1 MRAP WDR72 NHERF2 PDZK1

Further genes annotated to more specific terms (29):
- GGA2 (golgi associated, gamma adaptin ear containing, ARF binding protein 2)
- GOLPH3L (golgi phosphoprotein 3 like)
- GGA3 (golgi associated, gamma adaptin ear containing, ARF binding protein 3)
- SCRIB (scribble planar cell polarity protein)
- GOLGA7 (golgin A7)
- GGA1 (golgi associated, gamma adaptin ear containing, ARF binding protein 1)
- LRRC7 (leucine rich repeat containing 7)
- NSG1 (neuronal vesicle trafficking associated 1)
- RAB31 (RAB31, member RAS oncogene family)
- VAMP5 (vesicle associated membrane protein 5)
- VPS35 (VPS35 retromer complex component)
- RAB7A (RAB7A, member RAS oncogene family)
- SORL1 (sortilin related receptor 1)
- VAMP7 (vesicle associated membrane protein 7)
- RAB26 (RAB26, member RAS oncogene family)
- SYS1 (SYS1 golgi trafficking protein)
- CCDC88A (coiled-coil domain containing 88A)
- ARFRP1 (ADP ribosylation factor related protein 1)
- DYNLT1 (dynein light chain Tctex-type 1)
- ERBIN (erbb2 interacting protein)
- BLZF1 (basic leucine zipper nuclear factor 1)
- PREPL (prolyl endopeptidase like)
- KRT18 (keratin 18)
- AMN (amnion associated transmembrane protein)
- RILPL2 (Rab interacting lysosomal protein like 2)
- RILPL1 (Rab interacting lysosomal protein like 1)
- NSF (N-ethylmaleimide sensitive factor, vesicle fusing ATPase)
- PHAF1 (phagosome assembly factor 1)
- GRIP2 (glutamate receptor interacting protein 2)
